# RUNX1 Regulates Genes Involved In Megakaryocyte Differentiation And Platelet Function R-HSA-8936459

Organism: Homo sapiens
Source: Enrichr library Reactome 2022
Set type: genes taking part in a curated pathway
Resource: https://reactome.org/download-data

Genes (66):
AGO1, AGO3, AGO4, ASH2L, CBFB, DPY30, EP300, GATA1, GP1BA, H2AB1, H2AC14, H2AC19, H2AC20, H2AC4, H2AC6, H2AC7, H2AJ, H2AX, H2AZ1, H2AZ2, H2BC1, H2BC11, H2BC12, H2BC12L, H2BC13,
H2BC14, H2BC15, H2BC17, H2BC21, H2BC26, H2BC3, H2BC4, H2BC5, H2BC9, H3-3B, H3C13, H3C7, H4C15, HDAC1, ITGA2B, KAT2B, KMT2A, KMT2B, KMT2C, KMT2D, KMT2E, MOV10, MYL9, NFE2, NR4A3,
PF4, PRKCQ, PRMT1, PRMT6, RBBP5, RUNX1, SETD1A, SETD1B, SIN3A, SIN3B, THBS1, TNRC6A, TNRC6B, TNRC6C, WDR5, ZFPM1
